GO term: regulation of Toll signaling pathway
Species: Drosophila melanogaster
Database: Gene Ontology annotations
Description: Any process that modulates the frequency, rate or extent of the Tl signaling pathway.
Identifier: GO:0008592
Synonyms: regulation of Tl signaling pathway; regulation of Tl signalling pathway; regulation of Toll signalling pathway
Parent terms: is a regulation of signal transduction
Regulates: regulates Toll signaling pathway
Child terms with annotated genes: negative regulation of Toll signaling pathway (19); positive regulation of Toll signaling pathway (23)
Aspect: biological process
Evidence codes: IEA electronic annotation

Genes annotated directly (1):
- Pli (Pellino): involved in, IEA

Further genes annotated to more specific terms (40):
mir-960, for, Dcp-1, senju, Doa, Pitslre, Diap1, Pp2A-29B, asRNA:CR46018, Traf6, Uba2, Sumo, dgrn, mir-961, mir-8, tws, cact, lwr, slmb, cactin, Ulp1, mir-962, mir-958, gro, Dcr-2,
krz, mir-210, Herc4, mir-317, puf, Hrs, mop, Drice, dx, Aos1, asRNA:CR11538, mir-959, lncRNA:CR33942, Gprk2, mts
